Transcription factor: ZNF282 (zinc finger protein 282)
Species: Homo sapiens
Database: ChEA3 tissue library, brain
Content: genes co-expressed with the factor in samples of this tissue

Co-expressed genes (300):
TRIM28, TSSK5P, MAZ, EEF2, PRRC2A, PRKCSH, BAG6, TTYH3, GANAB, SEC61A1, AKT1, U2AF2, ATXN2L, EIF4G1, CNOT12, AGRN, UBA1, TMEM259, SLC4A2, ACTN4, FSCN1, RAVER1, ARHGDIA, STRN4, INTS1,
SBNO2, PLXNB2, P4HB, LMNB2, CALR, PKN1, FASN, SEPTIN9, NDOR1, NIBAN2, SCAF1, PPAN-P2RY11, HNRNPA1P7, FBRS, GJD3, LASP1, SLC39A7, FLNA, RPS3P2, ZYX, PLEC, GNAI2, CAPN1, SLC7A5, PKM,
SCRIB, CHERP, EHBP1L1, TMEM132A, SND1, SELENON, BCL9L, CDH24, ANKRD52, CIC, RUSF1, FURIN, PIEZO1, TEKTIP1, GPC1, ANAPC2, TRAF7, LLGL1, CARM1, HDLBP, SBF1, EIF3B, FLII, VCP, PACS1,
NDST1, SF3A2, RAB1B, LAMA5, WDR1, TAGLN2, RPL8, CDK16, IRAK1, HDGF, RPS2P5, NACC1, TNRC18, NFE2L1, HNRNPL, LMF2, SMARCB1, FADS2, SMG5, PIK3R2, GALNT2, GNB2, PXN, MAN1B1, MAST2,
ARFGAP1, ZC3H7B, MSN, LPCAT1, PLCG1, PSMD3, PPP6R1, ABL1, WDR6, PFN1, KDM5C, RAI1, PRRC2B, IRF2BP1, PCNX3, TLN1, ISY1-RAB43, VAC14, FZR1, TSPAN17, MCL1, CCAR2, SREBF2, INPPL1, FBXL19,
DBN1, USP5, RAPGEF1, POLR2A, ERF, GRN, SEMA3F, PRR12, CHPF, MAP2K2, KHSRP, SLC12A4, FLNC, ZBTB7B, PTPRF, NUMA1, SHC1, AF131215.1, RPS6KA4, SLC75A1, B4GALNT4, CIZ1, FGFBP1, GNAS, BSG,
ATP13A1, SEMA6C, OBSL1, SLC34A3, TAOK2, UPF1, GCN1, MAF1, APC2, EFNA2, PITPNM1, TIMP2, SCARF2, RNF167, DPYSL3, PLXNA1, SLC38A10, PSAP, OR13C1P, GRAMD1A, MYO1C, GPSM1, TGFB1, SEC16A, ITPR3,
DAG1, LRFN4, CAPN2, APH1A, LAMP1, LRRC59, BHLHA15, VARS1, ADAM15, YKT6, BTBD2, ZNF865, TUBB4B, TESK1, TFE3, H1-0, PTPRS, BLTP2, ATN1, DCAF15, SAMD14, TRPC4AP, NLGN2, XXBAC-BPG246D15.9, DDR1,
PHC2, GNA11, MGRN1, MAN2B1, PLPPR3, CENPB, PKD1P1, RAB5C, ATP5PDP4, EIF3C, GIPC1, ARF5, DCHS1, TAF1C, CLUH, SENP3, S100A16, CAMSAP3, CPSF1, ACADVL, OGFR, ADRM1, MEGF8, ZMIZ1, NCOR2,
RNF40, TBC1D9B, SRC, GNB1, MAP7D1, MYO9B, ITGA3, BMP1, HMGA1, ARHGAP33, MYH9, ZMIZ2, LDB1, MOGS, CRAT, MGAT4B, LAMB2, EEF1G, SZRD1, RP11-216L13.21, CAPNS1, SF1, IGLON5, RPN1, FAM171A2,
CAVIN1, EFEMP2, MAGED4B, SLC9A3, HGS, PODXL2, PDIA3, GPS1, USP19, IGFBP2, NOTCH3, TUBB3, SRCAP, CHTF8, SDF4, MTCL2, PPP1R18, KIRREL1, ABCD1, SURF4, MRC2, G6PD, DMPK, PSMD2, FLNB,
TBC1D20, CELSR3, PRYP2, PYGB, CEP85, HLA-C, ERGIC1, COL18A1, BEND4, SERPINH1, HNRNPUL1, NBEAL2, COPG1, CD81, RP11-958N24.1, TMEM63B, ARHGEF18, LRP1, EEF1D, AP3D1, CSNK1D, PTBP1, CLIP2, SPEG, NCLN
